positive regulation of endocytosis
Saccharomyces cerevisiae S288C, Gene Ontology annotations

Any process that activates or increases the frequency, rate or extent of endocytosis.

Identifier: GO:0045807
Synonyms: up regulation of endocytosis; up-regulation of endocytosis; upregulation of endocytosis
Parent terms: is a regulation of endocytosis; is a positive regulation of transport; is a positive regulation of cellular component organization
Regulates: positively regulates endocytosis
Child terms with annotated genes: positive regulation of receptor-mediated endocytosis (8); positive regulation of ubiquitin-dependent endocytosis (7)
Aspect: biological process
Evidence codes: IDA direct assay; IEA electronic annotation; IMP mutant phenotype

Genes annotated directly (11):
- CLC1 (clathrin light chain CLC1): involved in, IMP PMID:21849475
- FKS1 (1,3-beta-D-glucan synthase): involved in, IMP PMID:14593073
- HAL5 (protein kinase HAL5): involved in, IMP PMID:32191698
- HRR25 (serine/threonine protein kinase HRR25): involved in, IEA
- RHO1 (Rho family GTPase RHO1): involved in, IMP PMID:14593073
- ROM2 (Rho family guanine nucleotide exchange factor ROM2): involved in, IMP PMID:14593073
- RSP5 (NEDD4 family E3 ubiquitin-protein ligase): involved in, IMP PMID:12654912
- SAT4 (serine/threonine protein kinase SAT4): involved in, IMP PMID:32191698
- SLG1 (Slg1p): involved in, IMP PMID:14593073; IMP PMID:24326069
- SYP1 (Syp1p): involved in, IDA PMID:19713939
- TOR2 (phosphatidylinositol kinase-related protein kinase TOR2): involved in, IMP PMID:14593073

Complexes and other annotated entities (1):
- SYP1 endocytic adapter complex: involved in, IDA PMID:19713939

Further genes annotated to more specific terms (12):
LDB19 BUL2 YCK2 FPK1 YCK1 ALY2 ROD1 GLC7 ALY1 SCD5 BUL1 ROG3
